Organism: Bos taurus
Source: Gene Ontology annotations
Aspect: biological process
Evidence codes: IBA biological aspect of ancestor; IEA electronic annotation

Genes annotated directly (2):
- NDEL1 (nudE neurodevelopment protein 1 like 1): involved in, IBA
- SYNE2 (spectrin repeat containing nuclear envelope protein 2): involved in, IBA; IEA

Genes annotated directly: involved in, IEA (4):
KIF5B, BICD2, SUN2, RANBP2

Further genes annotated to more specific terms (4):
MISP, SPOUT1, AKAP9, TBCCD1

GO term: centrosome localization
Any process in which a centrosome is transported to, and/or maintained in, a specific location within the cell.
Identifier: GO:0051642
Synonyms: centrosome localisation; establishment and maintenance of centrosome localization
Parent terms: is a microtubule organizing center localization
Child terms with annotated genes: establishment of centrosome localization (1); maintenance of centrosome location (3)
